# 22q11.2 deletion syndrome

Organism: Homo sapiens
Source: Orphanet rare diseases and associated genes

A rare chromosomal anomaly which causes a congenital malformation disorder that is typically characterized by cardiac defects, palatal anomalies, facial dysmorphism, developmental delay and immune deficiency.

Associated genes (9):
- RREB1 (ras responsive element binding protein 1): modifying germline mutation, PMID:26608785
- HIRA (histone cell cycle regulator): role in the phenotype, PMID:15177686
- SEC24C (SEC24 homolog C, COPII component): modifying germline mutation, PMID:26608785
- COMT (catechol-O-methyltransferase): role in the phenotype, PMID:23992923
- JMJD1C (jumonji domain containing 1C): modifying germline mutation, PMID:26608785
- GP1BB (glycoprotein Ib platelet subunit beta): role in the phenotype
- TBX1 (T-box transcription factor 1): disease-causing germline mutation(s), PMID:14585638 | role in the phenotype
- ARVCF (ARVCF delta catenin family member): role in the phenotype
- UFD1 (ubiquitin recognition factor in ER associated degradation 1): role in the phenotype

Identifier: ORPHA:567
Parent terms: is a Rare syndrome with cardiac malformations; is a Syndromic anorectal malformation; is a Branchial arch or oral-acral syndrome; is a Pierre Robin syndrome associated with a chromosomal anomaly; is a Partial deletion of the long arm of chromosome 22 syndrome; is a Multiple congenital anomalies/dysmorphic syndrome-intellectual disability; is a Rare syndromic genetic deafness; is a Syndromic renal or urinary tract malformation; is a Genetic multiple congenital anomalies/dysmorphic syndrome-intellectual disability; is a Syndrome with hypoparathyroidism; is a Syndome with combined immunodeficiency due to thymic defect; is a Rare neurologic disease with psychiatric involvement
